Organism: Homo sapiens
Source: Human Phenotype Ontology gene annotations

Genes with this phenotype in their diseases (1):
- DOCK2 (dedicator of cytokinesis 2): DOCK2 deficiency (OMIM:616433, 1/5)

Phenotype: Focal active colitis
Focal active colitis (FAC) is characterized by focal crypt damage caused by neutrophils. FAC is characterized by an inflammatory infiltrate consisting of intraepithelial neutrophils and/or neutrophils invading the lumen of the criptae, with no other microscopic alteration of the colonic mucosa and, in particular, without the presence of signs of chronic inflammation.
Identifier: HP:0033164
Parent terms: is a Colitis
